# Alcoholic Intoxication, Chronic

Organism: Homo sapiens
Source: Harmonizome dataset DisGeNET Gene-Disease Associations
Set type: disease
Association: gene-disease associations curated from genetic association studies
Measurement: genetic association by data aggregation from genome-wide association and other genetic association studies

Genes (548):
ADH1C, NPL, OXT, PTK2B, RXRB, HLA-DRA, KANK1, FLNA, GRIN1, TAC1, KCNJ6, CHRNB1, GPHN, CCDC6, CHRNA5, ADH7, NAT1, GM2A, GLP1R, TFF3, TKT, FTO, SLC6A4, EFHC2, OSBPL5,
MAP3K4, PNOC, GOLM2, GFAP, AUTS2, SGCE, ASCC1, GYPB, ALDH1B1, EGFR, ALDH3B2, NPS, PIK3CG, CDH11, FSTL5, MGLL, ALDH1A1, NUCB2, TMEM260, IL16, GCKR, DNASE1L3, CNTN4, SAT1, NOS3,
F2, GAPDH, UMOD, ESRRG, AIRE, TBX19, NLN, PLCD3, HTR1A, PRSS21, KPNA3, TMEM161B, TNF, KCNN3, TESK2, SPG21, ZNF699, THEMIS, GSK3B, SALL3, OPRM1, NRGN, CDH10, GABBR1, NAP1L4,
MOBP, CYTL1, CCKBR, ANKS1B, PDYN, FOLR1, GAL, SRSF5, CYP2A13, NFKB1, MYT1, GALR1, AR, EGF, GRM2, TPH2, HTR2C, AGER, PNPLA3, ACE, PDE4A, GAD2, SYN2, F9, HP,
FIP1L1, APRT, PML, CYP2E1, CDH5, PPIG, NTRK2, HOMER1, OPN1SW, GAP43, EPHA8, PIK3CD, ADAMTSL1, APOE, PRDM2, THRA, SLC1A3, MPDZ, SNCA, SST, NCAM1, NTSR1, BRD2, CNR1, GRM8,
IL10, AGT, THOP1, PRKAR1A, GABRA2, ANKRD7, ADCY5, GH1, CARS1, BCOR, NGFR, TAGLN3, KIAA0040, STAT3, MEF2C, SLCO3A1, OPA3, GABRB3, TP53, GGH, OPRL1, CYP19A1, SETD5, AGBL4, DBH,
MAPK8, ADCY1, PPP1R16B, RFC1, GALR2, PLCL2, LHPP, OPRK1, COMT, RFX4, HLA-B, MYC, AP2B1, CPNE5, BDNF, GSTT1, LHB, CDH12, DSCAML1, ADCY9, HARS1, NPDC1, GPT, PPARG, PDGFRB,
PDE4B, AKR1C4, ALK, RARA, FAM162A, ZBTB16, CREB1, DCLRE1C, GRK5, ZCCHC14, PHF3, TAS2R38, NR4A2, MAOA, RET, HAMP, TRPC4AP, NTS, PHEX, TFIP11, SLC17A6, FAT1, CYP2B6, DTNBP1, MC4R,
BAG3, MICB, IL12B, PTCH1, GSR, GATA4, RBFOX2, REN, CSRNP3, TF, IL17A, GCG, NR3C1, NQO1, PCDH19, PENK, ST8SIA4, VWF, ADH1A, HTR7, TBL1XR1, TACR3, TGFB1, PECAM1, KLF12,
NEUROD2, GSS, MAOB, STK40, ANKK1, RACK1, EFHD2, PIK3CA, SLC6A3, NLGN4X, GGTLC3, STAT5B, GABRR1, CRH, LOX, IRF2BP2, SDHAF3, FAAH, PPP1R1B, CDK5, SEMA5A, NOL3, CAMK4, DRD4, GHSR,
DKK2, UTP20, GABRA1, SLC67A1, HHEX, PIK3R1, DAGLA, GEMIN4, WDR20, IGFBP7, HTR1E, TFAP2B, TAT, TIPARP, AVPR1B, SLC6A2, TDO2, LILRA1, SLC6A6, CNR2, COL6A3, BRCA1, CHM, CNTN6, GABRR2,
KCNK3, SMARCA1, IL6, PPARD, ANAPC1, NRDC, HSD11B2, ADH5, SMS, LINC02210-CRHR1, TH, FABP2, TYR, NCALD, NCOA6, BRAP, TACR1, GRM1, RHBDL2, GDAP1, CHRNA4, NSG1, KDM6B, XRCC5, GLI2,
GYPE, SNRNP70, ELK3, NPY5R, C1D, SHBG, TAS2R16, CDH18, AGO1, AGO2, PTPN11, ADH1B, NKAIN1, FKBP5, GRIN2B, GABRG3, PC, ADH4, TRH, SMPD1, HEY2, ADCY7, HDAC2, HERC5, NF2,
OPN4, PPAT, IGSF9B, CDH8, NABP1, SPACA9, PLGRKT, STAG3, RHOG, TIMP1, HTR1B, PHLDA2, PPARA, GDNF, SLC19A3, ARFGEF2, ECHS1, CPO, LEP, SLC6A1, MOG, THSD7B, IMPA1, NPSR1, TTC12,
BMAL1, SLC6A5, RAB40B, PPARGC1A, IL1RN, DST, IL18R1, MREG, LYZ, MBP, SIGMAR1, DLGAP2, PKNOX2, HTR2A, CHRM5, DRD1, NRXN3, CARTPT, CAMK2A, NKAIN2, SLC18A2, ALDH2, IPO11, CNIH3, ADH6,
FGF2, HNMT, NMUR2, CYP2A6, NRXN1, HSPG2, GAD1, CTNNA2, MARK1, ADA, ATN1, SCN11A, OR2AG1, BTBD8, DPYSL2, RGS4, NUMA1, HPGDS, CYP3A5, EBI3, KLF11, NPY, GRM3, GABRB1, GABRA6,
TPH1, CDH15, ARHGEF7, SLC39A8, CLOCK, PER2, MMP9, EDNRB, PCDH12, HMGB1, HDGFL3, GNB3, GRM4, ALLC, LRP8, MRGPRF, GGT1, GABRG2, ADIPOQ, GRIK1, IGSF22, CALCA, ADRA2A, OXTR, DRD2,
DMTN, HAPSTR1, GABRA5, PECR, SLC17A5, CDK20, GALR3, SLC6A9, ARC, CFP, SRD5A2, BHMT, UBAP2, CDH13, KCNK13, CCK, GLUL, PER1, HTR3A, FYN, CD36, PTP4A1, HDAC6, POMC, GUSB,
KL, PER3, ST18, MMP2, AKR1C3, SEMA3A, GRM5, ACSS2, PIK3CB, PCDH10, CHRNB4, CCSER1, NGF, ABLIM1, STON2, RETN, CNTNAP2, DUSP8, NPY1R, SERINC2, XRCC4, PDE10A, CDH9, GSTM1, DDX53,
HTT, SGIP1, NPY2R, DBI, DHRS9, ARSA, ABAT, FN1, MTHFR, FSHB, DRD3, CHRM2, GRM7, HERPUD1, CRHR1, EPHX1, ADCYAP1, ABO, SLC1A2, PGC, CXCL8, NPM1, CD40, TLR4, HCRTR1,
CFTR, GRIN2A, PDLIM5, ESR1, GRIN2C, NQO2, GRIK3, PARP9, MBNL2, CRHBP, EPO, EBPL, CHRNA3, SLC46A1, CAT, SLC29A1, NF1, TSPO, GABRB2, IL1R1, SORT1, ASTN1, IL1A, NLRP3, HTR3B,
ARL15, RASGRF2, AVP, CHRNB3, NR3C2, HRAS, AKR1A1, OPRD1, PLG, SRD5A1, CCKAR, MFAP1, EP300, EYS, PRL, HGS, GYPA, SAGE1, IL1B, ZNF366, CRP, GABRG1, CACNA1C

Link: https://www.disgenet.org/browser/0/1/0/C0001973
